Organism: Schizosaccharomyces pombe
Source: PomBase single-locus phenotype annotations

Genes whose perturbation gives this phenotype (2):
- rrp6 (exosome 3'-5' exoribonuclease subunit Rrp6): rrp6delta (deletion, transcript expression level) PMID:20129053
- pab2 (poly(A)-binding protein Pab2): pab2delta (deletion, transcript expression level) PMID:20129053; pab2::ura4+ (disruption, Null, transcript expression level) PMID:24081329

Phenotype: decreased mature snoRNA level
A cell phenotype observed in the vegetative growth phase of the life cycle in which the amount of mature snoRNA measured in a cell is lower than normal.
Identifier: FYPO:0002932
Synonyms: decreased mature small nucleolar RNA level; decreased mature snoRNA level during vegetative growth; reduced mature snoRNA level
Parent terms: is a decreased RNA level during vegetative growth; is a altered snoRNA or precursor level
